Organism: Homo sapiens
Source: GTRD 20.06 (part 4 of 4)
Method: at least one ChIP-seq meta-cluster of the factor in the promoter, -1000 to +100 bp from the transcription start site

Bound genes, continued:
RPS12, RPS13, RPS14, RPS15, RPS15P2, RPS16, RPS17, RPS18, RPS19, RPS19BP1, RPS2, RPS20, RPS23, RPS24, RPS25, RPS26, RPS27, RPS27A, RPS27L, RPS29, RPS3, RPS3A, RPS4X, RPS4XP16, RPS4Y1,
RPS5, RPS6, RPS6KA2, RPS6KA4, RPS6KA5, RPS6KB1, RPS6KB2, RPS6KL1, RPS7, RPS8, RPS9, RPSA, RPSAP31, RPUSD1, RPUSD2, RPUSD3, RPUSD4, RRAGA, RRAGB, RRAGC, RRAGC-DT, RRAS, RRAS2, RRBP1, RRM1,
RRM2, RRM2B, RRN3, RRN3P1, RRP1, RRP12, RRP15, RRP36, RRP7A, RRP7BP, RRP8, RRP9, RRS1, RRS1-DT, RSBN1, RSBN1L, RSF1, RSL1D1, RSL24D1, RSPH3, RSPRY1, RSRC1, RSRC2, RSRP1, RSU1,
RTCA, RTEL1, RTEL1-TNFRSF6B, RTF1, RTF2, RTKN, RTL10, RTL8A, RTL8C, RTN2, RTN3, RTN4, RTRAF, RTTN, RUBCN, RUFY1, RUFY2, RUMY1, RUMY4, RUNDC1, RUSC1, RUSC1-AS1, RUSF1, RUSF1-DT, RUVBL2,
RWDD1, RWDD2A, RWDD2B, RWDD3, RWDD3-DT, RWDD4, RXRA, RXRB, RXYLT1, RYK, S100A1, S100A10, S100A11, S100A13, S100A14, S100A16, S100A2, S100A6, S100A8, S1PR2, SAAL1, SACK1A, SACK1B, SACK1D, SACK1F,
SACM1L, SAE1, SAFB2, SAMD10, SAMD13, SAMD15, SAMD4A, SAMD4B, SAMD5, SAMHD1, SAMM50, SAMTOR, SANBR, SAP130, SAP18, SAP30, SAP30-DT, SAP30BP, SAP30L, SAP30L-AS1, SAR1A, SAR1B, SARAF, SARNP, SARS1,
SARS2, SART1, SASH1, SASS6, SAT1, SAT1-DT, SAT2, SAV1, SAXO1, SAXO2, SAXO5, SAXO6, SAYSD1, SBDS, SBDSP1, SBF1, SBF2, SBNO1, SBNO1-AS1, SBNO2, SC5D, SCAANT1, SCAF1, SCAF11, SCAF4,
SCAF8, SCAI, SCAMP2, SCAMP3, SCAMP4, SCAMP5, SCAP, SCAPER, SCARA3, SCARB1, SCARB2, SCARNA13, SCARNA16, SCARNA17, SCARNA2, SCD, SCFD1, SCFD2, SCHIP1, SCLT1, SCLY, SCMH1, SCMH1-DT, SCN4B, SCNN1A,
SCO1, SCO2, SCOC, SCP2, SCPEP1, SCRIB, SCRN3, SCYL1, SCYL2, SCYL3, SDAD1, SDAD1P1, SDC1, SDC2, SDC4, SDCBP, SDCBP2, SDCBP2-AS1, SDCCAG8, SDE2, SDF2, SDF2L1, SDF4, SDHA, SDHAF1,
SDHAF2, SDHAF3, SDHAP2, SDHB, SDHC, SDHD, SDR39U1, SDR42E1, SEC11A, SEC11C, SEC13, SEC14L1, SEC14L5, SEC22A, SEC22C, SEC23B, SEC23IP, SEC24B, SEC24B-AS1, SEC24C, SEC31A, SEC61A1, SEC61A2, SEC61G, SEC61G-DT,
SEC63, SECISBP2, SECISBP2L, SEH1L, SEL1L, SELENOH, SELENOI, SELENOM, SELENOO, SELENOP, SELENOS, SELENOT, SELENOW, SEM1, SEMA3A, SEMA3C, SEMA3F, SEMA4B, SEMA4C, SEMA5A, SEMA6A, SEMA6D, SEMA7A, SENP1, SENP2,
SENP5, SENP6, SENP8, SEPSECS, SEPTIN1, SEPTIN10, SEPTIN11, SEPTIN2, SEPTIN7, SEPTIN7-DT, SEPTIN7P13, SEPTIN7P2, SEPTIN7P9, SEPTIN8, SEPTIN9, SEPTIN9-DT, SERAC1, SERF2, SERINC1, SERINC2, SERINC3, SERINC4, SERINC5, SERP1, SERPINB2,
SERPINB6, SERPINB8, SERPINE1, SERPINE2, SERPINH1, SERPINI1, SERTAD1, SERTAD2, SERTAD3, SERTAD3-AS1, SESN1, SESN2, SESN3, SET, SETBP1, SETBP1-DT, SETD1B, SETD3, SETD4, SETD5, SETD6, SETDB1, SETDB2, SETMAR, SETX,
SF1, SF3A1, SF3A2, SF3A3, SF3B1, SF3B2, SF3B3, SF3B4, SF3B5, SF3B6, SFI1, SFMBT1, SFN, SFPQ, SFR1, SFSWAP, SFT2D1, SFT2D2, SFT2D3, SFTPD, SFXN1, SFXN2, SFXN4, SGCB, SGK1,
SGK3, SGMS1, SGMS2, SGO1, SGO2, SGPL1, SGSH, SGSM2, SGSM3, SGTA, SGTB, SH2B1, SH2B2, SH2D2A, SH2D3A, SH2D4A, SH2D5, SH2D7, SH3BGR, SH3BP1, SH3GL1, SH3GLB1, SH3PXD2A, SH3RF1, SH3RF2,
SH3TC1, SH3YL1, SHARPIN, SHB, SHBG, SHC1, SHC4, SHCBP1, SHISA2, SHLD2, SHMT1, SHOC2, SHPRH, SHQ1, SHROOM3, SIAH1, SIAH2, SIDT2, SIGIRR, SIGMAR1, SIKE1, SIL1, SIN3A, SINHCAF, SIPA1L1,
SIPA1L3, SIRAL1, SIRAL2, SIRPA, SIRT1, SIRT2, SIRT3, SIRT4, SIRT6, SIRT7, SIVA1, SIX1, SIX2, SIX4, SIX5, SKA3, SKAP2, SKIC2, SKIDA1, SKP1, SKP2, SLAIN2, SLAMF7, SLAMF9, SLC10A3,
SLC11A2, SLC12A2, SLC12A2-DT, SLC12A4, SLC12A6, SLC12A7, SLC12A8, SLC15A4, SLC16A1, SLC16A2, SLC16A3, SLC16A5, SLC16A9, SLC18B1, SLC19A2, SLC1A1, SLC1A4, SLC1A5, SLC20A1, SLC20A2, SLC22A4, SLC22A5, SLC24A1, SLC25A1, SLC25A11,
SLC25A12, SLC25A14, SLC25A15, SLC25A16, SLC25A17, SLC25A19, SLC25A21, SLC25A22, SLC25A24, SLC25A25, SLC25A26, SLC25A28, SLC25A29, SLC25A3, SLC25A30, SLC25A32, SLC25A35, SLC25A36, SLC25A37, SLC25A39, SLC25A4, SLC25A40, SLC25A43, SLC25A44, SLC25A5,
SLC25A5-AS1, SLC25A51, SLC25A6, SLC26A11, SLC26A2, SLC26A6, SLC27A3, SLC27A4, SLC27A5, SLC27A6, SLC28A2-AS1, SLC29A2, SLC29A3, SLC2A1, SLC2A1-DT, SLC2A11, SLC2A13, SLC2A4RG, SLC2A6, SLC2A8, SLC2A9, SLC2A9-AS1, SLC30A1, SLC30A3, SLC30A5,
SLC30A6, SLC30A7, SLC30A9, SLC31A2, SLC33A1, SLC33A2, SLC35A1, SLC35A3, SLC35A4, SLC35B1, SLC35B2, SLC35B3, SLC35B4, SLC35D1, SLC35D2, SLC35D4, SLC35E1, SLC35E2B, SLC35E4, SLC35F5, SLC35F6, SLC35G1, SLC35H1, SLC36A1, SLC36A4,
SLC37A1, SLC37A2, SLC37A3, SLC37A4, SLC38A10, SLC38A12, SLC38A2, SLC38A4-AS1, SLC38A6, SLC38A7, SLC38A9, SLC39A1, SLC39A13, SLC39A13-AS1, SLC39A14, SLC39A4, SLC39A6, SLC39A7, SLC39A8, SLC3A2, SLC41A1, SLC41A3, SLC41A3-AS1, SLC43A1, SLC43A2,
SLC43A3, SLC44A1, SLC44A2, SLC44A3, SLC44A3-AS1, SLC46A1, SLC46A3, SLC48A1, SLC49A4, SLC4A1AP, SLC4A2, SLC4A7, SLC4A8, SLC50A1, SLC52A2, SLC5A3, SLC5A6, SLC60A1, SLC60A2, SLC60A2-DT, SLC61A1, SLC66A1, SLC66A3, SLC67A2, SLC68A1,
SLC6A6, SLC71A1, SLC71A2, SLC75A1, SLC7A1, SLC7A5P1, SLC7A6, SLC7A6OS, SLC7A7, SLC8B1, SLC9A1, SLC9A5, SLC9A6, SLC9A8, SLC9B1, SLC9B2, SLC9D1, SLF2, SLFN11, SLFN13, SLFN5, SLIRP, SLIRP-OT1, SLK, SLMAP,
SLTM, SLU7, SLX4, SLX9, SMAD1, SMAD2, SMAD3, SMAD4, SMAD5, SMAGP, SMAP1, SMAP2, SMARCA2, SMARCA4, SMARCAD1, SMARCAD1-DT, SMARCB1, SMARCC1, SMARCC2, SMARCD1, SMARCD2, SMARCD3, SMARCE1, SMC1A, SMC1B,
SMC2, SMC3, SMC4, SMC5, SMC6, SMCHD1, SMDT1, SMG1, SMG1P1, SMG1P3, SMG1P5, SMG5, SMG6, SMG7, SMG7-AS1, SMG9, SMIM1, SMIM10L1, SMIM12, SMIM13, SMIM14, SMIM14-DT, SMIM15, SMIM19, SMIM2-AS1,
SMIM20, SMIM26, SMIM29, SMIM30, SMIM7, SMNDC1, SMOX, SMPD1, SMPD2, SMPD3, SMPD4, SMPDL3B, SMS, SMTN, SMU1, SMUG1, SMURF2, SMYD3, SMYD4, SMYD5, SNAI1, SNAI2, SNAI3-AS1, SNAP23, SNAP25-AS1,
SNAP29, SNAP47, SNAPC1, SNAPC2, SNAPC3, SNAPIN, SNCA, SND1, SNF8, SNHG1, SNHG10, SNHG11, SNHG12, SNHG15, SNHG16, SNHG17, SNHG18, SNHG19, SNHG20, SNHG21, SNHG25, SNHG26, SNHG28, SNHG29, SNHG3,
SNHG31, SNHG32, SNHG4, SNHG5, SNHG7, SNHG8, SNIP1, SNN, SNORA13, SNORA14B, SNORA16A, SNORA21, SNORA24, SNORA24B, SNORA26, SNORA50C, SNORA57, SNORA78, SNORA80D, SNORD101, SNORD104, SNORD118, SNORD12C, SNORD13, SNORD15A,
SNORD1C, SNORD24, SNORD25, SNORD26, SNORD27, SNORD37, SNORD43, SNORD45C, SNORD46, SNORD48, SNORD49A, SNORD50B, SNORD54, SNORD55, SNORD58B, SNORD59A, SNORD60, SNORD84, SNORD93, SNORD95, SNORD96A, SNRK, SNRNP25, SNRNP27, SNRNP40,
SNRNP48, SNRNP70, SNRPA, SNRPB2, SNRPD1, SNRPD2, SNRPD3, SNRPE, SNRPF, SNRPF-DT, SNRPG, SNTB2, SNU13, SNUPN, SNW1, SNX1, SNX11, SNX12, SNX13, SNX14, SNX16, SNX17, SNX18, SNX19, SNX21,
SNX24, SNX27, SNX29, SNX3, SNX30, SNX30-DT, SNX33, SNX4, SNX5, SNX7, SNX8, SNX9, SOAT1, SOCS3-DT, SOCS4, SOCS5, SOCS7, SOD1, SOD2, SORBS2, SORBS3, SORD2P, SORL1, SOS1, SOS2,
SOWAHC, SOX12, SOX13, SOX15, SOX2, SOX2-OT, SOX21, SOX6, SOX7, SOX9, SOX9-AS1, SP1, SP100, SP110, SP2, SP3, SP4, SPA17, SPACA6, SPACA9, SPAG1, SPAG16, SPAG4, SPAG7, SPAG8,
SPAG9, SPARC, SPART, SPART-AS1, SPAST, SPATA1, SPATA17, SPATA2, SPATA20, SPATA2L, SPATA4, SPATA7, SPATS2, SPC24, SPCS1, SPCS2, SPCS3, SPCS3-AS1, SPDEF, SPDL1, SPECC1, SPECC1L, SPECC1L-ADORA2A, SPEF2, SPEN,
SPG11, SPG21, SPHK1, SPHK2, SPICE1, SPIDR, SPIN1, SPIN2B, SPIN3, SPIN4, SPINT1, SPINT1-AS1, SPINT2, SPIRE1, SPMAP1, SPMIP8, SPNS1, SPOCK1, SPOPL, SPOUT1, SPPL2A, SPPL2B, SPPL3, SPRED2, SPRED3,
SPRING1, SPRTN, SPRY1, SPRY2, SPRY4, SPRYD3, SPRYD4, SPRYD7, SPTAN1, SPTBN1, SPTBN2, SPTBN4, SPTLC3, SPTSSB, SPTY2D1, SPX, SQLE, SQLE-DT, SQOR, SQSTM1, SRA1, SRC, SRD5A1, SRD5A3, SRD5A3-AS1,
SREBF1, SREBF2, SREK1, SREK1IP1, SRGAP1, SRGAP2, SRGAP2B, SRGAP3, SRM, SRP14, SRP14-DT, SRP54, SRP68, SRP72, SRP9, SRPK1, SRPK2, SRPRA, SRPRB, SRR, SRRD, SRRM1, SRRM2, SRRM2-AS1, SRRM5,
SRSF10, SRSF11, SRSF2, SRSF3, SRSF5, SRSF6, SRSF7, SRSF8, SRSF9, SS18, SS18L1, SS18L2, SSB, SSBP1, SSBP2, SSBP3, SSC4D, SSH1, SSH2, SSH3, SSNA1, SSR2, SSR3, SSR4P1, SSRP1,
SSU72, SSU72-AS1, SSX2IP, ST13, ST20, ST20-MTHFS, ST3GAL1, ST3GAL2, ST3GAL4, ST3GAL5, ST3GAL6, ST6GALNAC4, ST6GALNAC6, ST7-OT4, ST7L, STAG1, STAG2, STAG3L3, STAG3L4, STAG3L5P, STAM, STAM-DT, STAP2, STARD10, STARD3,
STARD3NL, STARD4, STARD5, STARD6, STARD7, STAT1, STAT2, STAT4, STAT4-AS1, STAT5A, STAT5B, STAU1, STAU2, STEAP1, STEAP3, STIL, STIM1, STIM2, STIM2-AS1, STIP1, STK11, STK11IP, STK16, STK17A, STK24,
STK25, STK26, STK3, STK31, STK32A, STK32C, STK35, STK36, STK38, STK38L, STK4, STK4-DT, STMN1, STMN3, STMP1, STN1, STOM, STON2, STPG1, STPG2, STRADA, STRADB, STRIP1, STRIP2, STRN,
STRN3, STT3A, STT3A-AS1, STT3B, STUB1, STUB1-DT, STX10, STX11, STX12, STX16, STX16-NPEPL1, STX18, STX18-AS1, STX5, STX5-DT, STX7, STX8, STXBP1, STXBP2, STXBP3, STXBP4, STXBP5, STXBP5-AS1, STYK1, STYXL1,
SUB1, SUCLG1, SUCLG2, SUCLG2-DT, SUCO, SUFU, SUGP1, SUGP2, SUGT1P1, SUGT1P3, SULF2, SULT1A1, SULT6B1, SUMF2, SUMO1, SUMO2, SUMO3, SUN2, SUN3, SUOX, SUPT16H, SUPT3H, SUPT4H1, SUPT5H, SUPT6H,
SUPT7L, SURF6, SUV39H2, SUZ12, SVBP, SVIL-AS1, SWI5, SWSAP1, SYAP1, SYCE2, SYCE3, SYF2, SYK, SYMPK, SYNC, SYNCRIP, SYNE1, SYNGR2, SYNGR4, SYNJ1, SYNJ2, SYNJ2BP, SYNJ2BP-COX16, SYNPO, SYNRG,
SYP, SYPL1, SYS1, SYS1-DBNDD2, SYT5, SYT8, SYTL1, SYTL2, SYVN1, SZRD1, TAB1, TAB2, TACC1, TACC3, TACO1, TADA1, TADA2A, TAF1, TAF10, TAF11, TAF12, TAF13, TAF15, TAF1A, TAF1A-AS1,
TAF1B, TAF1C, TAF1D, TAF2, TAF3, TAF4, TAF5, TAF5L, TAF6, TAF6L, TAF7, TAF8, TAF9, TAFAZZIN, TAGAP-AS1, TAGLN2, TAGLN3, TAL1, TAMM41, TANC1, TANGO2, TANGO6, TANK, TAOK1, TAOK3,
TAP2, TARBP1, TARBP2, TARDBP, TARS1, TARS3, TAS1R1, TASOR, TASOR2, TASP1, TAT-AS1, TATDN1, TATDN3, TAX1BP1, TBC1D1, TBC1D10A, TBC1D10B, TBC1D13, TBC1D14, TBC1D19, TBC1D2, TBC1D20, TBC1D22A, TBC1D22B, TBC1D23,
TBC1D24, TBC1D32, TBC1D5, TBC1D8, TBC1D8-AS1, TBC1D8B, TBC1D9B, TBCB, TBCCD1, TBCD, TBCEL, TBCK, TBL1X, TBL2, TBL3, TBP, TBX1, TBX2, TBX3, TBX6, TCAF1, TCAIM, TCAM1P, TCEA1, TCEA2,
TCEAL4, TCEAL9, TCEANC, TCEANC2, TCERG1, TCF12, TCF25, TCF3, TCF4, TCF7L1, TCHP, TCIRG1, TCOF1, TCP1, TCP11L1, TCTA, TCTN2, TCTN3, TDG, TDP1, TDP2, TDRD3, TEAD2, TEAD4, TECPR1,
TECPR2, TECR, TEDC1, TEDC2, TEFM, TELO2, Telomerase-vert, TENM4, TENM4-AS1, TENT2, TENT4A, TENT4B, TENT5A, TENT5B, TENT5C-DT, TENT5D, TEP1, TEPSIN, TERC, TERF1, TERF2, TES, TESK1, TET3, TEX10,
TEX14, TEX2, TEX22, TEX261, TEX264, TEX30, TEX38, TEX9, TFAM, TFAP2A, TFAP2C, TFAP2E, TFAP4, TFB2M, TFCP2L1, TFDP1, TFEB, TFF3, TFG, TFIP11, TFIP11-DT, TFPI2, TFPT, TFRC, TGDS,
TGFA, TGFB1I1, TGFB2, TGFBI, TGFBR3, TGFBR3L, TGFBRAP1, TGIF1, TGIF2, TGOLN2, TGS1, THADA, THAP10, THAP11, THAP2, THAP3, THAP4, THAP5, THAP6, THAP7, THAP7-AS1, THAP9, THAP9-AS1, THBS1, THBS3-AS1,
THEM4, THEM6, THG1L, THOC1, THOC2, THOC3, THOC5, THOC6, THOC7, THOP1, THRAP3, THRB, THSD1, THSD4, THTPA, THUMPD1, THUMPD2, THUMPD3, THUMPD3-AS1, THYN1, TIA1, TIAL1, TIAM1, TICAM1, TIFA,
TIGAR, TIGD1, TIGD4, TIGD5, TIGD6, TIGD7, TIMELESS, TIMM13, TIMM17A, TIMM17B, TIMM21, TIMM22, TIMM23, TIMM23B, TIMM29, TIMM44, TIMM50, TIMM8A, TIMM8B, TIMMDC1, TIMP1, TIMP3, TINAGL1, TINF2, TIPARP,
TIPIN, TIRAP, TJAP1, TJP1, TJP2, TK1, TK2, TKFC, TKT, TLCD3A, TLCD5, TLE1, TLE1-DT, TLE3, TLE4, TLE5, TLK1, TLK2, TLN2, TLNRD1, TLR5, TLX3, TM2D1, TM2D2, TM2D3,
TM4SF1, TM4SF1-AS1, TM4SF19-AS1, TM7SF2, TM7SF3, TM9SF1, TM9SF3, TM9SF4, TMA16, TMA7, TMBIM1, TMBIM4, TMBIM6, TMC4, TMC6, TMC7, TMCC1, TMCC1-DT, TMCC3, TMCO1, TMCO4, TMCO6, TMED1, TMED10, TMED2,
TMED3, TMED4, TMED7, TMED7-TICAM2, TMED8, TMED9, TMEM101, TMEM102, TMEM106A, TMEM106B, TMEM106C, TMEM107, TMEM109-DT, TMEM11, TMEM11-DT, TMEM115, TMEM116, TMEM117, TMEM120A, TMEM120B, TMEM121, TMEM123, TMEM123-DT, TMEM126A, TMEM127,
TMEM128, TMEM129, TMEM131, TMEM131L, TMEM132A, TMEM134, TMEM135, TMEM138, TMEM141, TMEM143, TMEM144, TMEM147, TMEM147-AS1, TMEM14A, TMEM14C, TMEM150A, TMEM154, TMEM156, TMEM161A, TMEM161B, TMEM161B-DT, TMEM165, TMEM167A, TMEM168, TMEM169,
TMEM17, TMEM170A, TMEM171, TMEM175, TMEM177, TMEM179B, TMEM18, TMEM182, TMEM183A, TMEM184A, TMEM184B, TMEM184C, TMEM185B, TMEM186, TMEM187, TMEM191A, TMEM192, TMEM198, TMEM198B, TMEM200B, TMEM203, TMEM205, TMEM208, TMEM209, TMEM214,
TMEM216, TMEM217, TMEM222, TMEM223, TMEM230, TMEM231, TMEM234, TMEM242, TMEM243, TMEM245, TMEM248, TMEM250, TMEM253, TMEM254, TMEM256, TMEM258, TMEM259, TMEM260, TMEM263, TMEM263-DT, TMEM267, TMEM268, TMEM30A-DT, TMEM33, TMEM35B,
TMEM38A, TMEM38B, TMEM39A, TMEM41A, TMEM42, TMEM43, TMEM45A, TMEM50A, TMEM50B, TMEM53, TMEM54, TMEM59, TMEM60, TMEM62, TMEM63A, TMEM63B, TMEM64, TMEM65, TMEM67, TMEM68, TMEM69, TMEM70, TMEM79, TMEM87A, TMEM87B,
TMEM9, TMEM92, TMEM95, TMEM97, TMEM98, TMEM9B, TMF1, TMLHE, TMOD3, TMPOP2, TMPRSS11F, TMSB4X, TMTC2, TMTC3, TMTC4, TMUB1, TMUB2, TMX1, TMX2, TMX2-CTNND1, TNC, TNFAIP1, TNFAIP8, TNFRSF10A, TNFRSF10A-DT,
TNFRSF10B, TNFRSF10C, TNFRSF10D, TNFRSF11B, TNFRSF12A, TNFRSF19, TNFRSF1A, TNFRSF21, TNFRSF6B, TNFSF10, TNFSF12, TNFSF12-TNFSF13, TNFSF13, TNFSF9, TNIP2, TNK2, TNKS, TNKS2, TNKS2-DT, TNNC2, TNNT1, TNPO1, TNPO2, TNPO3, TNRC18,
TNRC6A, TNRC6B, TNRC6C, TNS2, TNS2-AS1, TNS4, TOB1, TOB1-AS1, TOB2, TOE1, TOGARAM1, TOLLIP, TOM1L1, TOM1L2, TOMM22, TOMM40L, TOMM5, TOMM6, TOMM7, TONSL, TOP1, TOP2B, TOP3B, TOPBP1, TOPORS,
TOR1A, TOR1AIP1, TOR1AIP2, TOR1B, TOR2A, TOR3A, TOR4A, TP53, TP53BP1, TP53BP2, TP53INP1, TP53RK, TP53TG1, TP53TG5, TP63, TPBG, TPCN1, TPCN2, TPD52L2, TPGS1, TPGS2, TPI1, TPI1P2, TPK1, TPM1,
TPM3, TPM3P9, TPM4, TPMT, TPP1, TPPP, TPR, TPRA1, TPRKB, TPRN, TPST1, TPT1, TRA2A, TRA2B, TRABD, TRABD-AS1, TRADD, TRAF1, TRAF2, TRAF3IP2, TRAF3IP2-AS1, TRAF4, TRAF6, TRAF7, TRAFD1,
TRAIP, TRAJ23, TRAJ24, TRAJ7, TRAK1, TRAK2, TRAM1, TRAM1L1, TRAM2, TRAM2-AS1, TRAP1, TRAPPC1, TRAPPC10, TRAPPC11, TRAPPC12, TRAPPC13, TRAPPC14, TRAPPC2, TRAPPC2B, TRAPPC2L, TRAPPC3, TRAPPC4, TRAPPC5, TRAPPC6A, TRAPPC6B,
TRAPPC8, TRAPPC9, TRCR1, TRDMT1, TREX1, TRIB1, TRIB2, TRIB3, TRIM11, TRIM16, TRIM16L, TRIM23, TRIM24, TRIM25, TRIM26, TRIM28, TRIM3, TRIM33, TRIM34, TRIM35, TRIM36, TRIM37, TRIM38, TRIM39, TRIM4,
TRIM41, TRIM44, TRIM46, TRIM47, TRIM5, TRIM52, TRIM56, TRIM59, TRIM62, TRIM65, TRIM68, TRIM7, TRIM8, TRIM9, TRIO, TRIOBP, TRIP10, TRIP11, TRIP13, TRIP4, TRIQK, TRIR, TRIT1, TRMO, TRMT10A,
TRMT10C, TRMT11, TRMT112, TRMT13, TRMT2A, TRMT44, TRMT5, TRMT6, TRMT61B, TRMU, TRNAU1AP, TRNP1, TRNT1, TROAP, TRPC4AP, TRPM4, TRPM7, TRPT1, TRPV4, TRRAP, TRUB2, TSACC, TSC1, TSC2, TSC22D1,
TSC22D2, TSC22D3, TSC22D4, TSEN15, TSEN2, TSEN34, TSEN54, TSFM, TSG101, TSGA10, TSHZ3, TSKU, TSKU-AS1, TSLIG1, TSLIG2, TSLIG3B, TSN, TSNARE1, TSNAX, TSNAX-DISC1, TSNAX-DT, TSNAXIP1, TSPAN12, TSPAN14, TSPAN17,
TSPAN3, TSPAN4, TSPAN5, TSPAN9, TSPO, TSPOAP1-AS1, TSPYL2, TSPYL4, TSR1, TSR2, TSR3, TSSC4, TSSK3, TSTD2, TSTD3, TTBK1, TTBK2, TTC1, TTC12, TTC12-DT, TTC13, TTC16, TTC17, TTC19, TTC21A,
TTC21B, TTC22, TTC23, TTC31, TTC33, TTC38, TTC39A, TTC39B, TTC39C, TTC39C-AS1, TTC4, TTC41P, TTC5, TTC7A, TTC9C, TTF1, TTI1, TTI2, TTK, TTLL11, TTLL12, TTLL3, TTLL4, TTLL5, TTLL9,
TTPAL, TTTY14, TUBA1A, TUBA1B, TUBA1C, TUBA4A, TUBA4B, TUBB, TUBB2A, TUBB4B, TUBB6, TUBD1, TUBE1, TUBG2, TUBGCP2, TUBGCP3, TUBGCP4, TUBGCP5, TUFT1, TULP3, TUSC3, TUT1, TUT4, TUT7, TVP23B,
TVP23C, TVP23C-CDRT4, TWF1, TWF2, TWF2-DT, TWNK, TWSG1, TWSG1-DT, TXLNG, TXN2, TXNDC11, TXNDC12, TXNDC15, TXNDC16, TXNDC17, TXNDC5, TXNDC9, TXNL1, TXNL4A, TXNL4B, TXNRD1, TXNRD2, TXNRD3, TYK2, TYMS,
TYSND1, TYW1, TYW2, TYW3, TYW5, TZMP1, U2AF1L4, U2AF2, U2SURP, U2SURP-AS1, U8, UACA, UAP1, UBA1, UBA2, UBA3, UBA5, UBA52, UBAC1, UBAC2, UBAC2-AS1, UBALD1, UBAP1, UBAP2, UBAP2L,
UBB, UBC, UBE2A, UBE2C, UBE2D1, UBE2D2, UBE2D3, UBE2D4, UBE2E1, UBE2E3, UBE2F, UBE2F-SCLY, UBE2G2, UBE2H, UBE2I, UBE2J1, UBE2K, UBE2L5, UBE2M, UBE2N, UBE2Q1, UBE2Q2, UBE2R2, UBE2S, UBE2V1,
UBE2V2, UBE2W, UBE2Z, UBE3A, UBE3B, UBE3D, UBE4A, UBE4B, UBFD1, UBIAD1, UBL7, UBL7-DT, UBN1, UBN2, UBOX5, UBP1, UBQLN1, UBQLN1-AS1, UBQLN2, UBQLN4, UBR2, UBR4, UBR5, UBR7, UBTD1,
UBTF, UBXN11, UBXN2A, UBXN2B, UBXN4, UBXN8, UCHL5, UCK1, UCKL1, UEVLD, UFC1, UFD1, UFD1-AS1, UFSP2, UGCG, UGDH, UGDH-AS1, UGGT1, UGGT2, UGP2, UGT1A6, UHRF2, UIMC1, ULBP1, ULBP3,
ULK1, ULK3, UMPS, UNC119, UNC119B, UNC13B, UNC45A, UNC50, UNC79, UNC93B1, UNK, UNKL, UPF1, UPF2, UPF3A, UPF3B, UPP1, UPP2, UQCC1, UQCC2, UQCC3, UQCC4, UQCC5, UQCC6, UQCRB-AS1,
UQCRC1, UQCRFS1-DT, UQCRH, URB1, URB2, URGCP, URM1, UROD, UROS, USB1, USE1, USF1, USF2, USP1, USP10, USP11, USP12, USP13, USP18, USP19, USP20, USP22, USP24, USP25, USP27X,
USP27X-DT, USP28, USP3, USP3-AS1, USP30, USP31, USP32, USP33, USP34, USP34-DT, USP35, USP36, USP38, USP39, USP4, USP40, USP42, USP45, USP47, USP48, USP5, USP53, USP54, USP6NL, USP8,
USPL1, UTP11, UTP14A, UTP15, UTP20, UTP25, UTP3, UTP4, UTS2B, UTY, UVSSA, UXS1, VAC14, VAMP1, VAMP2, VAMP4, VAMP7, VAMP8, VANGL1, VAPA, VARS1, VARS2, VASN, VASP, VAV2,
VCF1, VCF2, VCL, VCP, VCPIP1, VCPKMT, VDAC3, VDR, VEGFA, VGLL4, VHL, VIM, VIPAS39, VIRMA, VIRMA-DT, VKORC1L1, VMA12, VMA21, VMP1, VOPP1, VPS11, VPS13B, VPS13B-DT, VPS13C, VPS13D,
VPS16, VPS25, VPS26B, VPS26C, VPS28, VPS29, VPS33A, VPS33B, VPS33B-DT, VPS35, VPS35L, VPS36, VPS37A, VPS37B, VPS37C, VPS39, VPS41, VPS45, VPS4B, VPS50, VPS51, VPS52, VPS53, VPS54, VPS72,
VPS8, VPS9D1, VPS9D1-AS1, VRK1, VRK2, VRK3, VRTN, VSIG10, VSIR, VSNL1, VSTM5, VTA1, VTI1B, VTRNA1-1, VWA8, VWA8-AS1, VWDE, WARS1, WARS2, WARS2-AS1, WASF1, WASF2, WASHC2A, WASHC2C, WASHC2FP,
WASHC3, WASHC4, WASHC5, WASL, WASL-DT, WBP1, WBP11, WBP2, WBP2NL, WDCP, WDFY2, WDFY3, WDFY3-AS2, WDHD1, WDPCP, WDR1, WDR11, WDR11-DT, WDR13, WDR18, WDR20, WDR24, WDR25, WDR27, WDR3,
WDR31, WDR33, WDR35, WDR35-DT, WDR36, WDR37, WDR41, WDR43, WDR44, WDR45, WDR45B, WDR46, WDR47, WDR48, WDR5, WDR53, WDR55, WDR59, WDR5B, WDR5B-DT, WDR6, WDR7, WDR70, WDR73, WDR74,
WDR75, WDR76, WDR81, WDR82, WDR83, WDR83OS, WDR87, WDR89, WDR91, WDR93, WDSUB1, WEE2-AS1, WFDC3, WFS1, WHAMM, WHRN, WHSC1L2P, WIPF2, WIPI1, WIPI2, WIZ, WNK1, WNT2B, WNT7A, WRAP53,
WRAP73, WRNIP1, WSB1, WSB2, WTAP, WTIP, WWOX, WWP2, WWTR1, WWTR1-AS1, XAB2, XBP1, XDH, XIAP, XKR6, XKR9, XNDC1N, XPA, XPC, XPNPEP1, XPNPEP3, XPO1, XPO4, XPO5, XPO6,
XPO7, XPOT, XRCC1, XRCC3, XRCC4, XRCC6, XRN1, XRN2, XRRA1, XTBD1, XXYLT1, XYLB, XYLT2, YAE1, YAE1-DT, YAF2, YAP1, YARS2, YBEY, YBX1, YBX3, YDJC, YEATS4, YES1, YIF1A,
YIPF1, YIPF2, YIPF3, YIPF4, YIPF5, YIPF6, YJU2, YJU2B, YKT6, YLPM1, YME1L1, YPEL3, YPEL3-DT, YPEL5, YRDC, YTHDC1, YTHDC2, YTHDF2, YTHDF3, YWHAE, YWHAG, YWHAH, YWHAH-AS1, YWHAQ, YWHAZ,
Y_RNA, Z93930.2, Z94721.1, Z98752.4, ZAR1L, ZBED11, ZBED2, ZBED3, ZBED3-AS1, ZBED4, ZBED6, ZBED8, ZBED8L, ZBTB1, ZBTB10, ZBTB14, ZBTB17, ZBTB18, ZBTB20, ZBTB21, ZBTB25, ZBTB26, ZBTB3, ZBTB33, ZBTB34,
ZBTB35, ZBTB37, ZBTB38, ZBTB39, ZBTB4, ZBTB41, ZBTB43, ZBTB44, ZBTB44-DT, ZBTB45, ZBTB47, ZBTB48, ZBTB8A, ZBTB9, ZC2HC1A, ZC2HC1C, ZC3H11A, ZC3H12A, ZC3H12C, ZC3H14, ZC3H18, ZC3H3, ZC3H4, ZC3H6, ZC3H7A,
ZC3H7B, ZC3H8, ZC3HAV1, ZC3HAV1L, ZC3HC1, ZCCHC10, ZCCHC17, ZCCHC2, ZCCHC4, ZCCHC7, ZCCHC8, ZCCHC9, ZCRB1, ZCWPW1, ZCWPW2, ZDHHC12, ZDHHC13, ZDHHC14, ZDHHC16, ZDHHC17, ZDHHC2, ZDHHC20, ZDHHC21, ZDHHC24, ZDHHC3,
ZDHHC4, ZDHHC5, ZDHHC7, ZDHHC8, ZDHHC9, ZFAND1, ZFAND2A, ZFAND2A-DT, ZFAND2B, ZFAND3, ZFAND3-DT, ZFAND5, ZFAND6, ZFAS1, ZFAT, ZFC3H1, ZFHX2, ZFP1, ZFP14, ZFP2, ZFP28, ZFP28-DT, ZFP30, ZFP36, ZFP36L1,
ZFP36L2, ZFP37, ZFP64, ZFP69, ZFP69B, ZFP82, ZFP90, ZFP91, ZFR, ZFTRAF1, ZFX, ZFX-AS1, ZFYVE1, ZFYVE16, ZFYVE19, ZFYVE21, ZFYVE26, ZFYVE27, ZFYVE28, ZFYVE9, ZGPAT, ZGRF1, ZHX1, ZHX1-C8orf76, ZHX3,
ZIC2, ZIK1, ZKSCAN1, ZKSCAN2, ZKSCAN2-DT, ZKSCAN3, ZKSCAN4, ZKSCAN5, ZKSCAN7, ZKSCAN8, ZMAT2, ZMAT3, ZMIZ1, ZMIZ1-AS1, ZMPSTE24, ZMYM1, ZMYM2, ZMYM5, ZMYM6, ZMYND11, ZMYND12, ZMYND15, ZMYND19, ZMYND8, ZNF10,
ZNF101, ZNF106, ZNF107, ZNF112, ZNF12, ZNF121, ZNF133, ZNF134, ZNF135, ZNF138, ZNF14, ZNF140, ZNF141, ZNF143, ZNF143-AS1, ZNF146, ZNF148, ZNF155, ZNF16, ZNF165, ZNF169, ZNF17, ZNF174, ZNF175, ZNF18,
ZNF180, ZNF181, ZNF189, ZNF19, ZNF2, ZNF20, ZNF200, ZNF202, ZNF205, ZNF207, ZNF211, ZNF212, ZNF213, ZNF213-AS1, ZNF217, ZNF219, ZNF22-AS1, ZNF221, ZNF222, ZNF223, ZNF225, ZNF225-AS1, ZNF226, ZNF227, ZNF229,
ZNF23, ZNF230, ZNF230-DT, ZNF232, ZNF232-AS1, ZNF233, ZNF234, ZNF235, ZNF236, ZNF236-DT, ZNF24, ZNF248, ZNF25-DT, ZNF250, ZNF252P, ZNF252P-AS1, ZNF253, ZNF256, ZNF26, ZNF260, ZNF263, ZNF264, ZNF266, ZNF267, ZNF268,
ZNF271P, ZNF273, ZNF274, ZNF28, ZNF280B, ZNF280C, ZNF280D, ZNF281, ZNF282, ZNF284, ZNF285, ZNF286A, ZNF286B, ZNF287, ZNF292, ZNF3, ZNF300, ZNF302, ZNF304, ZNF316, ZNF317, ZNF318, ZNF319, ZNF32, ZNF322,
ZNF324B, ZNF326, ZNF329, ZNF331, ZNF333, ZNF334, ZNF337, ZNF337-AS1, ZNF33A, ZNF33B, ZNF341-AS1, ZNF343, ZNF345, ZNF346, ZNF35, ZNF350, ZNF354A, ZNF354B, ZNF354C, ZNF362, ZNF367, ZNF37A, ZNF37BP, ZNF383, ZNF384,
ZNF391, ZNF394, ZNF395, ZNF397, ZNF398, ZNF407, ZNF408, ZNF41, ZNF410, ZNF414, ZNF417, ZNF418, ZNF419, ZNF420, ZNF425, ZNF426, ZNF426-DT, ZNF428, ZNF429, ZNF431, ZNF432, ZNF433, ZNF433-AS1, ZNF436-AS1, ZNF438,
ZNF44, ZNF440, ZNF443, ZNF444, ZNF445, ZNF446, ZNF449, ZNF45, ZNF451, ZNF461, ZNF468, ZNF470, ZNF470-DT, ZNF471, ZNF473, ZNF48, ZNF484, ZNF485, ZNF486, ZNF487, ZNF488, ZNF493, ZNF497, ZNF500, ZNF501,
ZNF502, ZNF503-AS2, ZNF506, ZNF507, ZNF510, ZNF511, ZNF511-PRAP1, ZNF512, ZNF513, ZNF514, ZNF516, ZNF516-DT, ZNF517, ZNF518A, ZNF518B, ZNF524, ZNF525, ZNF526, ZNF527, ZNF528, ZNF528-AS1, ZNF529, ZNF529-AS1, ZNF532, ZNF540,
ZNF542P, ZNF544, ZNF546, ZNF547, ZNF548, ZNF549, ZNF550, ZNF551, ZNF552, ZNF554, ZNF555, ZNF556, ZNF557, ZNF558, ZNF559, ZNF559-ZNF177, ZNF561, ZNF561-AS1, ZNF562, ZNF563, ZNF565, ZNF566, ZNF566-AS1, ZNF567, ZNF568,
ZNF569, ZNF56P, ZNF57, ZNF570, ZNF571, ZNF572, ZNF573, ZNF574, ZNF576, ZNF577, ZNF579, ZNF580, ZNF581, ZNF582, ZNF582-DT, ZNF584, ZNF585A, ZNF585B, ZNF587, ZNF587B, ZNF589, ZNF592, ZNF593, ZNF594, ZNF594-DT,
ZNF596, ZNF598, ZNF600, ZNF605, ZNF606, ZNF606-AS1, ZNF608, ZNF611, ZNF613, ZNF614, ZNF615, ZNF616, ZNF619, ZNF621, ZNF622, ZNF624, ZNF625, ZNF626, ZNF627, ZNF628, ZNF629, ZNF638, ZNF639, ZNF641, ZNF644,
ZNF646, ZNF649, ZNF649-AS1, ZNF658, ZNF664, ZNF668, ZNF669, ZNF670, ZNF670-ZNF695, ZNF671, ZNF672, ZNF674, ZNF674-AS1, ZNF675, ZNF677, ZNF682, ZNF687, ZNF687-AS1, ZNF688, ZNF691, ZNF691-DT, ZNF692, ZNF692-DT, ZNF696, ZNF697,
ZNF699, ZNF7, ZNF70, ZNF700, ZNF701, ZNF703, ZNF706, ZNF708, ZNF710, ZNF713, ZNF714, ZNF717, ZNF721, ZNF736, ZNF737, ZNF74, ZNF740, ZNF747, ZNF747-DT, ZNF749, ZNF75A, ZNF75D, ZNF76, ZNF761, ZNF765,
ZNF766, ZNF767P, ZNF768, ZNF77, ZNF770, ZNF771, ZNF773, ZNF774, ZNF775, ZNF776, ZNF780A, ZNF780B, ZNF781, ZNF783, ZNF784, ZNF786, ZNF787, ZNF79, ZNF790, ZNF790-AS1, ZNF793, ZNF793-AS1, ZNF799, ZNF8, ZNF8-ERVK3-1,
ZNF800, ZNF805, ZNF808, ZNF81, ZNF813, ZNF814, ZNF816, ZNF816-ZNF321P, ZNF818P, ZNF821, ZNF823, ZNF827, ZNF829, ZNF83, ZNF830, ZNF836, ZNF837, ZNF839, ZNF84, ZNF84-DT, ZNF843, ZNF845, ZNF85, ZNF850, ZNF850-DT,
ZNF852, ZNF860, ZNF875, ZNF879, ZNF888, ZNF892, ZNF90, ZNF92, ZNFX1, ZNG1E, ZNHIT3, ZNRD2, ZNRF2, ZNRF3, ZPR1, ZRANB3, ZRSR2, ZSCAN12, ZSCAN16, ZSCAN18, ZSCAN21, ZSCAN22, ZSCAN23, ZSCAN25, ZSCAN26,
ZSCAN29, ZSCAN30, ZSCAN31, ZSCAN32, ZSCAN5A, ZSCAN9, ZSWIM1, ZSWIM3, ZSWIM6, ZSWIM7, ZSWIM8, ZUP1, ZW10, ZWILCH, ZWINT, ZXDC, ZYX

Factor: INTS12 (integrator complex subunit 12)
